GO term: 8-amino-7-oxononanoate synthase activity
Species: Saccharomyces cerevisiae S288C
Database: Gene Ontology annotations
Description: Catalysis of the reaction: L-alanine + H+ + pimelyl-CoA = 8-amino-7-oxononanoate + CO2 + CoA.
Identifier: GO:0008710
Parent terms: is a acyltransferase activity, transferring groups other than amino-acyl groups
Aspect: molecular function
Evidence codes: ISS sequence or structural similarity

Genes annotated directly (1):
- BIO6: enables, ISS (part of biotin biosynthetic process) PMID:18073433
